positive regulation of neuron projection development
Sus scrofa, Gene Ontology annotations

Any process that increases the rate, frequency or extent of neuron projection development. Neuron projection development is the process whose specific outcome is the progression of a neuron projection over time, from its formation to the mature structure. A neuron projection is any process extending from a neural cell, such as axons or dendrites (collectively called neurites).

Identifier: GO:0010976
Parent terms: is a regulation of neuron projection development; is a positive regulation of cell projection organization
Regulates: positively regulates neuron projection development
Child terms with annotated genes: positive regulation of dendritic spine morphogenesis (5); positive regulation of neuron projection regeneration (3); positive regulation of dendrite development (4); positive regulation of axon guidance (1)
Aspect: biological process
Evidence codes: IBA biological aspect of ancestor; IEA electronic annotation; ISS sequence or structural similarity

Genes annotated directly (4):
- RAPGEF1 (Rap guanine nucleotide exchange factor 1): involved in, IBA
- TWF2 (twinfilin actin binding protein 2): involved in, IBA; IEA
- PTN (pleiotrophin): involved in, ISS
- SCARF1 (scavenger receptor class F member 1): involved in, IBA; IEA

Genes annotated directly: involved in, IEA (35):
- ABL2 (ABL proto-oncogene 2, non-receptor tyrosine kinase)
- ALKAL1 (ALK and LTK ligand 1)
- ALKAL2 (ALK and LTK ligand 2)
- APOE (apolipoprotein E)
- ARF6 (ADP ribosylation factor 6)
- ARHGAP35 (Rho GTPase activating protein 35)
- ATP1B2 (ATPase Na+/K+ transporting subunit beta 2)
- AVIL (advillin)
- CBFA2T2 (CBFA2/RUNX1 partner transcriptional co-repressor 2)
- CDC50A (cell division cycle 50 P4-ATPase accessory subunit A)
- DAB2IP (DAB2 interacting protein)
- EP300 (E1A binding protein p300)
- FES (FES proto-oncogene, tyrosine kinase)
- FUT9 (fucosyltransferase 9)
- MARK2 (microtubule affinity regulating kinase 2)
- MDK (midkine)
- NDNF (neuron derived neurotrophic factor)
- NTRK1 (neurotrophic receptor tyrosine kinase 1)
- NTRK2 (neurotrophic receptor tyrosine kinase 2)
- PLA2G3 (phospholipase A2 group III)
- PLXNB2 (plexin B2)
- PLXNB3 (plexin B3)
- PRKCI (protein kinase C iota)
- PTK2B (protein tyrosine kinase 2 beta)
- PTK6 (protein tyrosine kinase 6)
- PTK7 (protein tyrosine kinase 7 (inactive))
- RET (ret proto-oncogene)
- RETREG3 (reticulophagy regulator family member 3)
- SETX (senataxin)
- STMN2 (stathmin 2)
- STYXL1 (serine/threonine/tyrosine interacting like 1)
- TNN (tenascin N)
- TOX (thymocyte selection associated high mobility group box)
- WNT5A (Wnt family member 5A)
- ZNF804A (zinc finger protein 804A)

Further genes annotated to more specific terms (9):
ATOH7 BMP7 CAPRIN1 CAPRIN2 CNTF CUX2 GPRASP3 PACSIN1 PAFAH1B1
